Structure: abdominal segment 7
Species: Drosophila melanogaster
Database: Alliance of Genome Resources curated wild-type expression
Description: Seventh most anterior segment of the abdomen.
Identifier: FBbt:00000028
Parent terms: is a anterior abdominal segment
Child terms with annotated genes: embryonic abdominal segment 7 (9); larval abdominal segment 7 (15); abdominal 7 neuroblast NB3-5 (1); abdominal segment 7 anterior compartment (1)

Genes expressed here (6):
- pdm2 (POU domain protein 2): (embryonic stage 13, RNA in situ) PMID:1685891; (embryonic stage 12, RNA in situ) PMID:1685891
- Abd-B (Abdominal B): (pupal stage, immunohistochemistry) PMID:26259679
- nub (nubbin): (embryonic stage 12, RNA in situ) PMID:1685891; (embryonic stage 13, RNA in situ) PMID:1685891
- lbe (ladybird early): (embryonic stage 13, RNA in situ) PMID:9006070; (embryonic stage 10, immunohistochemistry) PMID:9006070; 8 more
- lbl (ladybird late): (embryonic stage 12, RNA in situ) PMID:9006070; (embryonic stage 10, RNA in situ) PMID:9006070; 8 more
- abd-A (abdominal A): (embryonic stage 13, immunohistochemistry) PMID:1979297; (embryonic stage 14, immunohistochemistry) PMID:1979297

Further genes annotated to more specific terms (24):
NetB, NetA, htl, vvl, zfh2, ap, mtSSB, nau, CCAP-R, unpg, mir-iab-4, Ubx, Con, slou, cora, pros, drl, en, e, alien, Antp, esg, T48, Tl
